Organism: Canis lupus familiaris
Source: Gene Ontology annotations
Aspect: biological process
Evidence codes: IEA electronic annotation

Genes annotated directly (2):
- ADI1 (acireductone dioxygenase 1): involved in, IEA
- MTHFR (methylenetetrahydrofolate reductase): involved in, IEA

Further genes annotated to more specific terms (12):
A0A8I3NL75, AHCY, AHCYL1, AHCYL2, APIP, BHMT, BHMT2, ENOPH1, MRI1, MTR, MTRR, NIT2

GO term: L-methionine metabolic process
The chemical reactions and pathways involving L-methionine (2-amino-4-(methylthio)butanoic acid), a sulfur-containing, essential amino acid found in peptide linkage in proteins.
Identifier: GO:0006555
Synonyms: methionine metabolism
Parent terms: is a sulfur amino acid metabolic process; is a proteinogenic amino acid metabolic process
Child terms with annotated genes: L-methionine cycle (8); L-methionine biosynthetic process (5)
